GO term: Rab-protein geranylgeranyltransferase complex
Species: Macaca mulatta
Database: Gene Ontology annotations
Description: An protein-containing complex which catalyzes of the transfer of a geranyl-geranyl group from geranylgeranyl pyrophosphate to a Rab protein. In mammals it is composed of an alpha and a beta subunit, and associates with an accessory protein Rep (Rab escort protein).
Identifier: GO:0005968
Synonyms: GGTase-II complex; Rab geranylgeranyltransferase complex; RabGGTase complex
Parent terms: is a transferase complex; part of cytoplasm
Aspect: cellular component
Evidence codes: IBA biological aspect of ancestor; IEA electronic annotation

Genes annotated directly (4):
- CHM (CHM Rab escort protein): part of, IBA; IEA
- CHML (CHM like Rab escort protein): part of, IEA
- RABGGTA (Rab geranylgeranyltransferase subunit alpha): part of, IBA
- RABGGTB (Rab geranylgeranyltransferase subunit beta): part of, IBA; IEA
